# spore wall assembly

Organism: Dictyostelium discoideum
Source: Gene Ontology annotations
Aspect: biological process
Evidence codes: IMP mutant phenotype

The aggregation, arrangement and bonding together of a set of components to form a spore wall; a spore wall is the specialized envelope lying outside the cell membrane of a spore.

Genes annotated directly (10):
- cotA (spore coat protein sp96): involved in, IMP PMID:7813801
- cotB (spore coat protein SP70): involved in, IMP PMID:7813801
- cotC (spore coat protein SP60): acts upstream of or within, IMP PMID:7813801
- cotE (spore coat protein): acts upstream of or within, IMP PMID:17416892
- dcsA (UDP-glucose:1,4-beta-D-glucan 4-beta-D-glucosyltransferase): involved in, IMP PMID:11428129
- hipA (ENTH domain-containing protein): acts upstream of or within, IMP PMID:17971415
- pgtB (hypothetical protein): acts upstream of or within, IMP PMID:18996984
- pgtC (hypothetical protein): acts upstream of or within, IMP PMID:18996984
- pspB (prespore protein): acts upstream of or within, IMP PMID:10564654
- srfA (MADS-box transcription factor): involved in, IMP PMID:14706699

Identifier: GO:0042244
Synonyms: spore coat biosynthesis; spore coat biosynthetic process; spore wall formation
Parent terms: is a cellular component assembly involved in morphogenesis; is a cell wall assembly; part of spore wall biogenesis
